GO term: homoserine dehydrogenase activity
Species: Saccharomyces cerevisiae S288C
Database: Gene Ontology annotations
Description: Catalysis of the reaction: L-homoserine + NADP+ = L-aspartate-4-semialdehyde + NADPH + H+.
Identifier: GO:0004412
Parent terms: is a oxidoreductase activity, acting on the CH-OH group of donors, NAD or NADP as acceptor
Aspect: molecular function
Evidence codes: IBA biological aspect of ancestor; IDA direct assay; IEA electronic annotation; RCA reviewed computational analysis

Genes annotated directly (1):
- HOM6 (homoserine dehydrogenase): enables, IDA PMID:11341914; IDA PMID:11341915; IEA; IBA; 4 more
